Organism: Homo sapiens
Source: Harmonizome dataset Pathway Commons Protein-Protein Interactions
Set type: interacting protein
Association: protein-protein associations from low-throughput or high-throughput protein-protein interaction data
Measurement: association by data aggregation

Genes (21):
SUV39H1, APP, FAS, APOE, RARA, LCP2, RNF32, A2M, SKAP2, TRIM27, HDAC3, MAST1, PSEN1, TP53, UBE2E2, CDC37, MXD1, NCOR1, LYN, NEK6, MBD1

Gene set: PRAM1
PML-RARA regulated adaptor molecule 1. The protein encoded by this gene is similar to FYN binding protein (FYB/SLAP-130), an adaptor protein involved in T cell receptor mediated signaling. This gene is expressed and regulated during normal myelopoiesis. The expression of this gene is induced by retinoic acid and is inhibited by the expression of PML-RARalpha, a fusion protein of promyelocytic leukemia (PML) and the retinoic acid receptor-alpha (RARalpha). [provided by RefSeq, Jul 2008] (NCBI Entrez Gene Database, 84106)
Link: http://www.ncbi.nlm.nih.gov/gene/84106
